Congenital Absence Of Lung
Homo sapiens, Harmonizome dataset DisGeNET Gene-Disease Associations

Link: https://www.disgenet.org/browser/0/1/0/C0265780
Set type: disease
Association: gene-disease associations curated from genetic association studies
Measurement: genetic association by data aggregation from genome-wide association and other genetic association studies

Genes (10):
- TTF1 (transcription termination factor 1)
- CHFR (checkpoint with forkhead and ring finger domains)
- PLP1 (proteolipid protein 1)
- RAB4A (RAB4A, member RAS oncogene family)
- CFTR (CF transmembrane conductance regulator)
- GABBR2 (gamma-aminobutyric acid type B receptor subunit 2)
- SIX1 (SIX homeobox 1)
- EYA1 (EYA transcriptional coactivator and phosphatase 1)
- EFNB2 (ephrin B2)
- SMUG1 (single-strand-selective monofunctional uracil-DNA glycosylase 1)
